microRNA set: GO0031624 ubiquitin conjugating enzyme binding
Species: Mus musculus
Database: miEAA, miRWalk GO mature

microRNAs (13):
- mmu-miR-362-5p
- mmu-miR-425-5p
- mmu-miR-301b-3p
- mmu-let-7b-5p
- mmu-miR-17-5p
- mmu-miR-351-5p
- mmu-miR-324-3p
- mmu-miR-340-5p
- mmu-miR-298-5p
- mmu-miR-19b-3p
- mmu-miR-9-5p
- mmu-miR-124-3p
- mmu-miR-30e-5p
